L4.3 larva Ce
Caenorhabditis elegans, WormBase development annotations

The fourth sub-stage of the L4 larva. vulFs have separated and the apex of the lumen is flat and capped by the anchor cell. The uterine lumen starts to form. At 20 Centigrade: 38.1 hours after hatching, 4.1 hours from the L3-to-L4 molt.

Identifier: WBls:0000686
Parent terms: is a occurrent; is a C. elegans life stage occurring during L4 larval stage; part of L4 larva Ce

Genes expressed at this stage (3):
- let-4 (Leucine-rich repeat-containing protein let-4): WBPaper00060366
- nhr-23 (Nuclear hormone receptor family member nhr-23): WBPaper00065319; WBPaper00066055
- nhr-85 (Nuclear hormone receptor family member nhr-85): WBPaper00066094

Genes expressed at this stage: WBPaper00046933 (7):
- best-13 (Bestrophin homolog 13)
- cdh-3 (Cadherin-3)
- egl-26 (Egg-laying defective protein 26)
- egl-17 (uncharacterized protein)
- egl-38 (Paired box protein 5 homolog)
- ceh-2 (Homeobox protein ceh-2)
- daf-6 (SSD domain-containing protein)
